HEREDITARY CANCER
Homo sapiens, Enrichr library ClinVar 2025

Set type: genes associated with a disease
Resource: https://www.ncbi.nlm.nih.gov/clinvar/

Genes (34):
- ASCL1 (achaete-scute family bHLH transcription factor 1)
- ASXL1 (ASXL transcriptional regulator 1)
- ATM (ATM serine/threonine kinase)
- BARD1 (BRCA1 associated RING domain 1)
- BLM (BLM RecQ like helicase)
- BRCA1 (BRCA1 DNA repair associated)
- BRCA2 (BRCA2 DNA repair associated)
- BRIP1 (BRCA1 interacting DNA helicase 1)
- CDKN2A (cyclin dependent kinase inhibitor 2A)
- CHEK2 (checkpoint kinase 2)
- DICER1 (dicer 1, ribonuclease III)
- EGFR (epidermal growth factor receptor)
- FANCM (FA complementation group M)
- FZR1 (fizzy and cell division cycle 20 related 1)
- LDLR (low density lipoprotein receptor)
- LZTR1 (leucine zipper like post translational regulator 1)
- MLH1 (mutL homolog 1)
- MSH2 (mutS homolog 2)
- MSH6 (mutS homolog 6)
- NF1 (neurofibromin 1)
- PALB2 (partner and localizer of BRCA2)
- PDGFRA (platelet derived growth factor receptor alpha)
- PMS2 (PMS1 homolog 2, mismatch repair system component)
- POLE (DNA polymerase epsilon, catalytic subunit)
- POT1 (protection of telomeres 1)
- PROC (protein C, inactivator of coagulation factors Va and VIIIa)
- PTEN (phosphatase and tensin homolog)
- RAD51C (RAD51 paralog C)
- RAD51D (RAD51 paralog D)
- RB1 (RB transcriptional corepressor 1)
- RET (ret proto-oncogene)
- RRAS (RAS related)
- SLTM (SAFB like transcription modulator)
- SMARCA4 (SWI/SNF related BAF chromatin remodeling complex subunit ATPase 4)
